Organism: Homo sapiens
Source: Harmonizome dataset GTEx Tissue-Specific Aging Signatures
Set type: tissue sample
Association: gene-tissue sample associations by differential expression of gene across tissue samples
Measurement: gene expression by RNA-seq

Increased expression (249):
B3GAT3, PTCHD4, HSD3B7, EYA4, FGF14, TMEM123-DT, RSAD1, ANKRD23, ZBTB48, IRF3, CENATAC, TAFAZZIN, HBA2, SHROOM1, IL15RA, GDF15, CLEC1A, SFRP2, HBB, SPON2, TNFRSF14, PAM16, KCTD13, CPLX1, GLI4,
OXER1, FAM27E3, RFNG, SMG9, SFXN5, TMEM44, SPRY1, LINC02593, TDRD10, CTBP1, PRR3, PCDHB2, RASSF1, LIPC, DLL4, PHLDA3, CSF1, CEP131, HEIH, MMP17, IGFBP4, KHDC1-AS1, TMEM200C, NPFF, ZFYVE27,
ABCD4, TMEM219, CLEC2B, RIPOR3, RSPO4, LINC00205, MIIP, KRT8P12, ZNF814, MICALL2, FOXP1-DT, CMTM3, ST3GAL6, BORCS8-MEF2B, RYR3-DT, PCAT19, SLC25A37, SAP25, UBTD1, ANKS3, KIF19, PLAC9, BRF1, PARAIL, DNM1,
ABCB9, ATP5F1D, MSANTD2, XRCC3, OAF, DNAH17, SMIM29, NOSTRIN, ATXN7L2, NPIPB5, VWCE, MELTF-AS1, MCMDC2, NAT9, ANKRD13C-DT, S100A13, FLT4, S1PR2, DENND6B, E2F5, BTBD2, ACVRL1, ANXA2R, TMEM74B, MYPOP,
PHPT1, APOBEC3D, VPS28, QTRT1, LINC00174, RHBDD3, TAPBP, MRC2, FAAP20, LEAP2, SCX, MAFTRR, PGGHG, VAX2, LVRN, BEST1, SGTA, ANXA2R-AS1, TAL1, MXRA8, INTS6-AS1, TP53I13, BTN3A1, STRADA, GLIS1,
KANTR, TMEM42, ZGLP1, A4GALT, YJU2B, ARRDC1-AS1, ADAMTSL2, TMEM138, OMG, ACE, NSUN6, MMP2, EGFL7, XPNPEP2, PAXX, RAB3IL1, CCM2, XPNPEP3, SLC2A4RG, THAP9-AS1, VOPP1, MZF1, TBX19, FASTK, WASHC1,
CYGB, PIDD1, LUM, CRIP1, EGFR-AS1, ACAP3, ANKRD54, SULT1A3, USF2, H2BC15, ADORA1, PCGF2, PML, FAM193B, NR5A2, CDK10, CIMAP1C, SRGAP2, TMEM234, GNPTG, DRICH1, TNXB, E4F1, SCARB1, GIT1,
GRIK4, INSYN2A, FAM78B, MUTYH, ZMIZ2, TSHZ2, HOXD8, HOXD3, RORB, ZDHHC8, PTGIR, PARP10, EDA2R, SLC16A1-AS1, NPIPB11, PCED1A, NPRL3, KIF23-AS1, EXOC3L4, HAGLR, PLXDC1, TMEM255B, ZNF442, MFAP4, CHLSN,
EGFL8, LAMTOR4, ARHGEF7, ZNF205, PCED1B, ZNF785, CAPN10, LINC01091, MROCKI, LMX1A, STAT2, TRPV1, SELENOO, LRRC37A3, C19orf25, WNT16, PRANCR, LINC01140, ZNF385C, STEAP2, TFAP2E, SYT15B, TAFA2, BCL7C, CBLN3,
DPP7, PAQR5-DT, LETMD1, CRIP2, PAMR1, NPDC1, TPST1, RPS19BP1, ACSS3, CCDC17, MKNK1, CLDN15, SAMD11, RPL21P16, PILRB, ENDOV, SLFN11, CAHM, SIRT3, PRR5L, FAM89B, KHDC4, NOL3, EMID1

Decreased expression (249):
USP9X, UBE3A, FBXO11, POLR2B, CAND1, BRD7, SMU1, DYNC1I2, PHAX, BECN1, TOP2B, RANBP2, KTN1, GTF2I, HCCS, TMEM183A, MED1, RNF139, KBTBD4, USP8, USP34, PIK3R4, CDC5L, TPR, EIF3A,
NOMO2, TSLIG3A, PSMC1, CEBPZ, B3GALNT2, STAG2, RNF40, SNRNP200, ZRANB1, DNAJC21, G3BP2, AHCYL1, IK, COPS4, DAZAP2, DMXL1, SMC3, DHX40, PCCA, GIGYF2, HUWE1, TAF15, DHX9, GOLGB1, NAA30,
DDX1, MCMBP, UQCRFS1, JAK1, GRSF1, KLHL11, CLTC, VIRMA, PCBP1, MMUT, TRIP12, USP16, TOM1L1, SETD2, WBP11, ABCF1, HBS1L, IDH3A, PPP4R3B, TRMT61B, CCDC25, FRG1, UBR5, FBXL5, NET1,
SNX2, CERS6, EIF4G2, ETFA, PPP2R5C, SON, SNW1, NUP133, CNOT7, SMAP1, EP300, COPA, SDAD1, DDX6, CUL2, RBBP7, KAT5, STAG1, SLAIN2, NEMF, ALG11, SNAP23, FTSJ3, ZNF45, ZFYVE9,
UBE4A, SMAD1, IPO7, KPNA1, TM9SF3, ESCO1, GOLGA7, GPATCH8, SOS2, DYNC1LI2, NCOA4, SEPHS2, ZC3H13, API5, WAPL, EIF2S1, BRAP, DDX18, PPIG, SH3GLB1, ZNF304, PLRG1, TRAPPC10, NAF1, MAN2A1,
NFAT5, HNRNPK, DHX29, SAP130, PWP1, CLP1, ACO2, OSBPL11, DLD, ZNF384, STRIP1, CHD8, HPS6, DHX36, ZFP91, SUCLG2, CDC23, TCEA1, PSMD7, LTN1, STEEP1, USF3, SARS1, RECQL, THUMPD3,
MTREX, UEVLD, DDX46, TRAPPC11, SMARCA5, FASTKD5, RNF123, HNRNPUL2, GNAI1, HDHD2, PAIP1, GCLC, MFAP1, YME1L1, TSR1, DLG5, METTL14, RAD21, TCAF1P1, TYW2, GPR75, RBM27, NCKAP1, KRR1, EID2,
DYNC1H1, ZNG1B, PRPF6, PIK3CB, CUL3, CHD4, COPS5, MMADHC, ATXN10, PAIP2, GPKOW, CDC73, CRYBG3, DDX20, METAP2, TFIP11, RIOX1, CYP51A1, PARD3, ING2, ZNF229, COIL, NDUFS1, LARP7, PURB,
CLIP1, SLU7, HEATR5A, ATP6V1H, BOD1L1, OXCT1, WDR44, MTDH, TAOK3, M6PR, SLC4A1AP, FIP1L1, DNAJC14, SCAF11, ZBTB39, IQGAP1, FASTKD2, ATXN1L, OPA1, CHAMP1, PARP1, COPB1, SMG6, PCMT1, MIR17HG,
TOX4, DDB1, TSLIG3B, UTP3, PSMF1, RNF20, DHX38, WDR82, RTCB, PCDHGB5, RIOK2, PPP2R3A, USP38, AIFM1, PSMC2, NARS1, KIAA1143, PPP2R5E, USP1, EIF3C, TRAPPC8, CUL1, ZBTB2, NIPBL

Gene set: GTEx Esophagus 20-29 vs 70-79
aging signature described by "GTEx [Tissue] [Background Age] vs [Sample Age]" (Genotype Tissue Expression)
